Organism: Homo sapiens
Source: miEAA, miRPathDB GO Biological process mature

microRNAs (6):
hsa-miR-203a-3p, hsa-miR-218-5p, hsa-miR-221-3p, hsa-miR-222-3p, hsa-miR-29b-3p, hsa-miR-378a-3p

microRNA set: platelet aggregation
